# OAZ1

Organism: Homo sapiens
Source: miEAA, NPInter mature

microRNAs (244):
hsa-miR-378i, hsa-miR-562, hsa-miR-450b-3p, hsa-miR-507, hsa-miR-551a, hsa-miR-103a-2-5p, hsa-miR-431-5p, hsa-miR-30a-3p, hsa-miR-181a-3p, hsa-miR-3681-3p, hsa-miR-4295, hsa-miR-378h, hsa-miR-138-2-3p, hsa-miR-6893-3p, hsa-miR-3129-5p, hsa-miR-382-5p, hsa-miR-1224-3p, hsa-miR-548j-5p, hsa-miR-519d-3p, hsa-miR-331-3p, hsa-miR-548i, hsa-miR-378e, hsa-miR-139-3p, hsa-miR-608, hsa-miR-548m,
hsa-miR-363-5p, hsa-miR-1205, hsa-miR-656-3p, hsa-miR-326, hsa-miR-378a-5p, hsa-miR-125b-5p, hsa-miR-6884-5p, hsa-miR-548a-5p, hsa-miR-29b-2-5p, hsa-miR-4306, hsa-miR-324-3p, hsa-miR-3120-3p, hsa-miR-205-5p, hsa-miR-1273c, hsa-miR-454-3p, hsa-miR-212-5p, hsa-miR-485-3p, hsa-miR-410-3p, hsa-miR-495-3p, hsa-miR-222-3p, hsa-miR-200a-5p, hsa-miR-629-3p, hsa-miR-651-5p, hsa-miR-130b-3p, hsa-miR-4782-5p,
hsa-miR-6835-3p, hsa-miR-32-3p, hsa-miR-4735-5p, hsa-miR-3140-3p, hsa-miR-195-3p, hsa-miR-29a-5p, hsa-miR-548p, hsa-miR-183-3p, hsa-miR-876-3p, hsa-miR-4270, hsa-miR-4326, hsa-miR-339-5p, hsa-miR-105-3p, hsa-miR-192-3p, hsa-miR-15b-5p, hsa-miR-3529-5p, hsa-miR-30e-3p, hsa-miR-328-3p, hsa-miR-34c-5p, hsa-miR-296-3p, hsa-miR-141-3p, hsa-miR-548n, hsa-miR-302d-3p, hsa-miR-423-5p, hsa-miR-1197,
hsa-miR-6088, hsa-miR-340-3p, hsa-miR-1302, hsa-miR-3159, hsa-miR-876-5p, hsa-miR-99a-3p, hsa-miR-4429, hsa-miR-655-3p, hsa-miR-640, hsa-miR-130a-3p, hsa-miR-642a-5p, hsa-miR-215-5p, hsa-miR-875-3p, hsa-miR-4644, hsa-miR-200b-3p, hsa-miR-520f-3p, hsa-miR-15a-3p, hsa-miR-551b-5p, hsa-miR-378d, hsa-miR-548l, hsa-miR-27b-3p, hsa-miR-548o-3p, hsa-miR-634, hsa-miR-498-5p, hsa-miR-512-3p,
hsa-miR-548t-5p, hsa-miR-301b-3p, hsa-miR-330-3p, hsa-miR-3119, hsa-miR-409-5p, hsa-miR-3184-5p, hsa-miR-3139, hsa-miR-125a-3p, hsa-miR-548c-3p, hsa-miR-665, hsa-miR-181d-5p, hsa-miR-513b-5p, hsa-miR-199a-5p, hsa-miR-548h-5p, hsa-miR-769-3p, hsa-miR-3666, hsa-miR-491-3p, hsa-miR-204-3p, hsa-miR-378c, hsa-miR-6866-3p, hsa-miR-4770, hsa-miR-675-3p, hsa-miR-200a-3p, hsa-miR-143-3p, hsa-miR-4279,
hsa-miR-1183, hsa-miR-668-3p, hsa-miR-136-3p, hsa-miR-214-5p, hsa-miR-346, hsa-miR-3163, hsa-miR-423-3p, hsa-miR-320d, hsa-miR-1233-3p, hsa-miR-219a-5p, hsa-miR-1269a, hsa-miR-26b-3p, hsa-miR-18a-3p, hsa-miR-16-1-3p, hsa-miR-874-3p, hsa-miR-4268, hsa-miR-3167, hsa-miR-34a-3p, hsa-miR-4282, hsa-miR-379-3p, hsa-miR-146a-3p, hsa-miR-559, hsa-miR-3157-5p, hsa-miR-188-3p, hsa-miR-30d-3p,
hsa-miR-545-3p, hsa-miR-378b, hsa-miR-557, hsa-miR-4676-3p, hsa-miR-28-3p, hsa-miR-4308, hsa-miR-144-3p, hsa-miR-10a-3p, hsa-miR-1193, hsa-miR-499a-3p, hsa-miR-320b, hsa-miR-539-5p, hsa-miR-384, hsa-miR-618, hsa-miR-378a-3p, hsa-miR-589-3p, hsa-miR-548x-3p, hsa-miR-580-3p, hsa-miR-577, hsa-miR-146b-5p, hsa-miR-9-3p, hsa-miR-432-3p, hsa-miR-497-3p, hsa-miR-371a-3p, hsa-miR-1262,
hsa-miR-181b-5p, hsa-miR-26a-2-3p, hsa-miR-509-3-5p, hsa-miR-185-3p, hsa-miR-513a-3p, hsa-miR-217-5p, hsa-miR-548b-3p, hsa-miR-548w, hsa-miR-149-3p, hsa-miR-877-3p, hsa-miR-302a-3p, hsa-miR-615-3p, hsa-miR-1321, hsa-miR-758-3p, hsa-miR-7153-5p, hsa-miR-548d-3p, hsa-miR-422a, hsa-miR-216a-3p, hsa-miR-4319, hsa-miR-338-3p, hsa-miR-7-2-3p, hsa-miR-299-3p, hsa-miR-211-3p, hsa-miR-1249-3p, hsa-miR-34b-3p,
hsa-miR-708-3p, hsa-miR-138-1-3p, hsa-miR-3116, hsa-miR-590-3p, hsa-miR-424-5p, hsa-miR-532-3p, hsa-miR-181b-3p, hsa-miR-10b-3p, hsa-miR-142-3p, hsa-miR-181c-3p, hsa-miR-374c-5p, hsa-miR-15b-3p, hsa-miR-548k, hsa-miR-488-3p, hsa-miR-300, hsa-miR-1291, hsa-miR-489-3p, hsa-miR-320c, hsa-miR-18b-5p, hsa-miR-3184-3p, hsa-miR-3160-3p, hsa-miR-302b-3p, hsa-miR-548u, hsa-miR-99b-3p, hsa-miR-4262,
hsa-miR-503-3p, hsa-miR-301a-3p, hsa-miR-4293, hsa-miR-502-3p, hsa-miR-942-5p, hsa-miR-205-3p, hsa-miR-452-3p, hsa-miR-892c-3p, hsa-miR-370-3p, hsa-miR-661, hsa-miR-3137, hsa-miR-1226-3p, hsa-miR-504-5p, hsa-miR-30b-3p, hsa-miR-381-3p, hsa-miR-744-3p, hsa-miR-378f, hsa-miR-16-2-3p, hsa-miR-342-3p
